Organism: Homo sapiens
Source: Harmonizome dataset PFOCR Pathway Figure Associations 2024
Set type: pathway
Association: protein-pathway associations extracted from figures in published literature
Measurement: association by literature curation

Genes (7):
CCL2, IL1B, JUN, MYD88, STAT3, TIRAP, TOLLIP

Gene set: PMC2648620__F2
Insights into the Roles of Gut Microbes in Obesity. (Pathway Figure Optical Character Recognition, )
Study: PMC2648620
Link: https://pfocr.wikipathways.org/figures/PMC2648620__F2.html
